Organism: Homo sapiens
Source: Human Phenotype Ontology gene annotations

Genes with this phenotype in their diseases (47):
- PLP1 (proteolipid protein 1): Spastic paraplegia type 2 (ORPHA:99015, frequent)
- ARSA (arylsulfatase A): Metachromatic leukodystrophy, adult form (ORPHA:309271, occasional)
- UBAP1 (ubiquitin associated protein 1): Autosomal dominant spastic paraplegia type 12 (ORPHA:100993, occasional)
- EIF2AK2 (eukaryotic translation initiation factor 2 alpha kinase 2): leukoencephalopathy, developmental delay, and episodic neurologic regression syndrome (OMIM:618877, 1/9)
- DACT1 (dishevelled binding antagonist of beta catenin 1): Townes-Brocks syndrome (ORPHA:857, occasional)
- SEC24C (SEC24 homolog C, COPII component): 22q11.2 deletion syndrome (ORPHA:567, occasional)
- FGFR3 (fibroblast growth factor receptor 3): severe achondroplasia-developmental delay-acanthosis nigricans syndrome (OMIM:616482, 1/4)
- ZFYVE26 (zinc finger FYVE-type containing 26): hereditary spastic paraplegia 15 (OMIM:270700)
- VCP (valosin containing protein): Adult-onset distal myopathy due to VCP mutation (ORPHA:329478, occasional)
- KY (kyphoscoliosis peptidase): myofibrillar myopathy 7 (OMIM:617114, 1/1)
- SI (sucrase-isomaltase): Congenital sucrase-isomaltase deficiency (ORPHA:35122, occasional)
- FMR1 (fragile X messenger ribonucleoprotein 1): Fragile X-associated tremor/ataxia syndrome (ORPHA:93256, occasional); fragile X-associated tremor/ataxia syndrome (OMIM:300623)
- LRIG2 (leucine rich repeats and immunoglobulin like domains 2): Urofacial syndrome (ORPHA:2704, occasional)
- ATP13A2 (ATPase cation transporting 13A2): Kufor-Rakeb syndrome (ORPHA:306674, occasional)
- FUZ (fuzzy planar cell polarity protein): Caudal regression syndrome (ORPHA:3027, very frequent)
- ARVCF (ARVCF delta catenin family member): 22q11.2 deletion syndrome (ORPHA:567, occasional)
- TBCD (tubulin folding cofactor D): Early-onset progressive diffuse brain atrophy-microcephaly-muscle weakness-optic atrophy syndrome (ORPHA:496641, very rare); early-onset progressive diffuse brain atrophy-microcephaly-muscle weakness-optic atrophy syndrome (OMIM:617193, 1/8)
- JMJD1C (jumonji domain containing 1C): 22q11.2 deletion syndrome (ORPHA:567, occasional)
- NOP56 (NOP56 ribonucleoprotein): Spinocerebellar ataxia type 36 (ORPHA:276198, very rare)
- PSAP (prosaposin): Metachromatic leukodystrophy, adult form (ORPHA:309271, occasional)
- RREB1 (ras responsive element binding protein 1): 22q11.2 deletion syndrome (ORPHA:567, occasional)
- BCR (BCR activator of RhoGEF and GTPase): Distal 22q11.2 microdeletion syndrome (ORPHA:261330, occasional)
- MAPK1 (mitogen-activated protein kinase 1): Distal 22q11.2 microdeletion syndrome (ORPHA:261330, occasional)
- CRKL (CRK like proto-oncogene, adaptor protein): Distal 22q11.2 microdeletion syndrome (ORPHA:261330, occasional)
- TP63 (tumor protein p63): Classic bladder exstrophy (ORPHA:93930, occasional)
- DSTYK (dual serine/threonine and tyrosine protein kinase): Autosomal recessive spastic paraplegia type 23 (ORPHA:101003, frequent)
- ABCD1 (ATP binding cassette subfamily D member 1): Adrenomyeloneuropathy (ORPHA:139399, frequent); adrenoleukodystrophy (OMIM:300100)
- DDHD2 (DDHD domain containing 2): hereditary spastic paraplegia 54 (OMIM:615033, 3/12)
- FA2H (fatty acid 2-hydroxylase): Autosomal recessive spastic paraplegia type 35 (ORPHA:171629, occasional)
- CFAP43 (cilia and flagella associated protein 43): normal pressure hydrocephalus (OMIM:236690)
- ZEB2 (zinc finger E-box binding homeobox 2): Mowat-Wilson syndrome due to monosomy 2q22 (ORPHA:261537, frequent); Mowat-Wilson syndrome due to a ZEB2 point mutation (ORPHA:261552, frequent)
- SCN4A (sodium voltage-gated channel alpha subunit 4): Hyperkalemic periodic paralysis (ORPHA:682, occasional)
- TBX1 (T-box transcription factor 1): 22q11.2 deletion syndrome (ORPHA:567, occasional)
- RTN2 (reticulon 2): Autosomal dominant spastic paraplegia type 12 (ORPHA:100993, occasional)
- HPS6 (HPS6 biogenesis of lysosomal organelles complex 2 subunit 3): Hermansky-Pudlak syndrome 6 (OMIM:614075, 1/4)
- HIRA (histone cell cycle regulator): 22q11.2 deletion syndrome (ORPHA:567, occasional)
- HTRA1 (HtrA serine peptidase 1): cerebral arteriopathy, autosomal recessive, with subcortical infarcts and leukoencephalopathy 2 (OMIM:600142, 1/1)
- ISL1 (ISL LIM homeobox 1): Classic bladder exstrophy (ORPHA:93930, occasional)
- SLC9A6 (solute carrier family 9 member A6): Christianson syndrome (OMIM:300243)
- GP1BB (glycoprotein Ib platelet subunit beta): 22q11.2 deletion syndrome (ORPHA:567, occasional)
- COMT (catechol-O-methyltransferase): 22q11.2 deletion syndrome (ORPHA:567, occasional)
- SALL1 (spalt like transcription factor 1): Townes-Brocks syndrome (ORPHA:857, occasional)
- FLVCR1 (FLVCR choline and heme transporter 1): Posterior column ataxia-retinitis pigmentosa syndrome (ORPHA:88628, very rare)
- UFD1 (ubiquitin recognition factor in ER associated degradation 1): 22q11.2 deletion syndrome (ORPHA:567, occasional)
- VANGL1 (VANGL planar cell polarity protein 1): Caudal regression syndrome (ORPHA:3027, very frequent)
- SLC44A1 (solute carrier family 44 member 1): neurodegeneration, childhood-onset, with ataxia, tremor, optic atrophy, and cognitive decline (OMIM:618868, 2/3)
- HPSE2 (heparanase 2 (inactive)): Urofacial syndrome (ORPHA:2704, occasional)

Further genes annotated to more specific terms (4):
LRRC7, DMPK, GABBR1, EXT2

Phenotype: Bowel incontinence
Involuntary fecal soiling in adults and children who have usually already been toilet trained.
Identifier: HP:0002607
Synonyms: Anal incontinence; Faecal incontinence; Fecal incontinence; Loss of bowel control
Parent terms: is a Abnormal large intestine physiology; is a Impaired continence
Child terms with annotated genes: Encopresis (4)
